# PMC7464343 F2

Organism: Homo sapiens
Source: Enrichr library PFOCR Pathways 2023
Set type: genes read from a pathway figure of a published paper
Resource: https://pfocr.wikipathways.org/

Genes (14):
CYLD FADD FAS MLKL RIPK1 RIPK3 TAB1 TAB2 TLR3 TNF TRADD TRAF2 TRAF5 UNK

Study: PMC7464343
